Organism: Mus musculus
Source: miEAA, GO Annotations indirect mature

microRNAs (5):
mmu-miR-20a-5p, mmu-miR-93-5p, mmu-miR-205-5p, mmu-miR-17-5p, mmu-miR-106a-5p

microRNA set: amphisome (GO:0044753)
